TG(24:1(15Z)/22:1(13Z)/20:2n6)
Homo sapiens, Harmonizome dataset HMDB Metabolites of Enzymes

Link: http://www.hmdb.ca/metabolites/HMDB52128
Set type: metabolite
Association: protein-metabolite associations by manual literature curation
Measurement: association by literature curation

Genes (34):
APOA1, APOA4, APOA5, APOB, APOC3, APOE, CD36, CEL, CES1, CETP, CPT1A, CPT1B, CPT2, DGAT1, DGAT2, LIPA, LIPC, LIPE, LIPF, LIPG, LPL, MGLL, MOGAT1, MOGAT2, MOGAT3,
MTTP, P4HB, PLB1, PNLIP, PNLIPRP1, PNLIPRP2, PNPLA3, PNPLA4, SLC27A1
